Organism: Homo sapiens
Source: miEAA, miRTarBase mature

microRNAs (76):
- hsa-miR-30a-3p
- hsa-miR-384
- hsa-miR-326
- hsa-miR-224-5p
- hsa-miR-4698
- hsa-miR-5582-3p
- hsa-miR-548aj-3p
- hsa-miR-204-3p
- hsa-miR-513a-3p
- hsa-miR-181a-5p
- hsa-miR-5010-3p
- hsa-miR-155-5p
- hsa-let-7a-5p
- hsa-miR-613
- hsa-miR-514a-5p
- hsa-let-7c-3p
- hsa-miR-6859-5p
- hsa-miR-16-5p
- hsa-miR-873-5p
- hsa-miR-3916
- hsa-miR-6716-5p
- hsa-miR-365a-3p
- hsa-miR-193b-3p
- hsa-miR-152-3p
- hsa-miR-452-5p
- hsa-miR-206
- hsa-miR-642a-5p
- hsa-miR-4646-5p
- hsa-miR-6506-5p
- hsa-miR-548j-3p
- hsa-miR-619-5p
- hsa-miR-183-5p
- hsa-miR-30e-3p
- hsa-miR-4666b
- hsa-miR-433-3p
- hsa-miR-340-5p
- hsa-miR-124-5p
- hsa-miR-548aq-3p
- hsa-miR-6866-5p
- hsa-miR-30d-3p
- hsa-miR-3148
- hsa-miR-134-5p
- hsa-miR-543
- hsa-miR-487b-3p
- hsa-miR-200c-3p
- hsa-miR-877-5p
- hsa-miR-216b-5p
- hsa-miR-548ae-3p
- hsa-miR-1-3p
- hsa-miR-143-3p
- hsa-miR-4689
- hsa-miR-200b-3p
- hsa-miR-548ah-3p
- hsa-miR-217-5p
- hsa-miR-3125
- hsa-miR-96-5p
- hsa-miR-429
- hsa-miR-892b
- hsa-miR-4328
- hsa-miR-27a-3p
- hsa-miR-4314
- hsa-miR-3606-3p
- hsa-miR-126-3p
- hsa-miR-642b-5p
- hsa-miR-622
- hsa-miR-671-5p
- hsa-miR-3192-5p
- hsa-miR-513c-3p
- hsa-miR-548x-3p
- hsa-miR-181c-5p
- hsa-miR-330-5p
- hsa-let-7g-5p
- hsa-miR-548am-3p
- hsa-miR-18a-3p
- hsa-miR-193a-3p
- hsa-miR-199a-5p

microRNA set: KRAS
